PMC2907698__F4
Homo sapiens, Harmonizome dataset PFOCR Pathway Figure Associations 2023

An example of combined analysis of three identified regulatory modules (Pathway Figure Optical Character Recognition, )

Study: PMC2907698
Link: https://pfocr.wikipathways.org/figures/PMC2907698__F4.html
Set type: pathway

Genes (20):
- ATF2 (activating transcription factor 2)
- BAD (BCL2 associated agonist of cell death)
- BAX (BCL2 associated X, apoptosis regulator)
- BCL2 (BCL2 apoptosis regulator)
- BID (BH3 interacting domain death agonist)
- BORA (BORA aurora kinase A activator)
- BRAF (B-Raf proto-oncogene, serine/threonine kinase)
- CALM2 (calmodulin 2)
- DUSP4 (dual specificity phosphatase 4)
- EGFR (epidermal growth factor receptor)
- FAS (Fas cell surface death receptor)
- GRB2 (growth factor receptor bound protein 2)
- JUN (Jun proto-oncogene, AP-1 transcription factor subunit)
- JUND (JunD proto-oncogene, AP-1 transcription factor subunit)
- MAX (MYC associated transcriptional regulator X)
- NFATC2 (nuclear factor of activated T cells 2)
- PCNA (proliferating cell nuclear antigen)
- PRKX (protein kinase cAMP-dependent X-linked catalytic subunit)
- PTEN (phosphatase and tensin homolog)
- RHO (rhodopsin)
